Organism: Homo sapiens
Source: Enrichr library UK Biobank GWAS v1
Set type: genes mapped to variants associated with a trait
Resource: https://www.ukbiobank.ac.uk/tag/gwas/

Genes (607):
A4GALT, ABCA6, ABCC5, ACLY, ACOXL, ACSF3, ACTA2, ACTRT3, ADAP2, ADH1B, ADISSP, AFF1, AFF3, AGAP1, AGO1, AGO2, AKAP13, AKAP7, ALAS2, ALDH1L1, ALG6, AMOTL2, ANGPT1, ANGPTL4, ANK1,
ANKRD46, ANKRD9, ANP32B, ANTXRL, AP4M1, APOLD1, ARHGAP21, ARHGAP42, ARHGEF9, ARID4A, ARK2N, ARMH3, ASAP1, ATAD2B, ATF1, ATG101, ATMIN, ATP11A, ATP6V1G3, ATP7B, ATR, ATXN2, AXL, BACH2, BAZ1A,
BCCIP, BCL11A, BCL2, BCL2L11, BICC1, BICDL1, BLOC1S5, BMP2K, BNIP3L, BRD3, BRD4, BRF1, BRIP1, BSN, BTBD2, BTG2, BUD13, C10orf95, C11orf21, C11orf58, C11orf65, C2, C3orf38, CA1, CARMIL1,
CBFA2T3, CC2D2A, CCBE1, CCND2, CCND3, CCNE2, CCNH, CD164, CD36, CDA, CDC25B, CDCA7, CDH1, CDKN2D, CEBPA, CEP104, CHD2, CHIC2, CHMP1A, CHTF18, CHURC1-FNTB, CIMAP1B, CIT, CITED2, CLP1,
CNEP1R1, COL11A2, COL7A1, COMMD1, CPD, CPEB4, CPS1, CRHR1, CSNK1G1, CTSV, CUL1, CUL4A, CYP11A1, DDO, DDX17, DDX39A, DENND4A, DENND4C, DHX35, DIS3, DLK1, DLX4, DNAJC13, DOCK3, DOK2,
DPAGT1, DPP8, DUS2, DUSP1, DYNC1H1, DYNC1LI2, DYRK1A, E2F2, E2F4, E2F8, ECE1, ECHDC1, EEF2, EFCC1, EHBP1L1, EIF2AK4, EIF3F, ELF1, ELL, EP400, EPB41L2, EPHX3, ERAL1, ERG, ERI1,
ERVW-1, ETS1, EXO1, EXOSC4, EXOSC9, FAAH2, FABP2, FAF1, FAM167A, FAM174C, FAM182B, FAM227A, FAM76B, FANCA, FANCL, FBH1, FBRSL1, FBXO7, FBXW12, FGD2, FGF16, FIG4, FIS1, FLOT2, FOCAD,
FOXA3, FOXK2, FOXO1, FOXP1, FOXR2, FREM3, FRG1BP, GATAD2B, GCAT, GCDH, GDAP1L1, GGT5, GJA1, GLRX5, GMPR, GNAI2, GNG12, GPR146, GPR37, GPR75-ASB3, GREM1, GSDMC, GSTA2, GYPA, H2AZ2,
H2BC11, H2BC13, HBS1L, HDAC9, HDIP1, HEATR3, HECTD4, HELLS, HEPH, HFE, HGSNAT, HHIP, HK1, HLA-B, HLA-C, HLA-DQA1, HLA-DQA2, HLA-G, HMGA1, HMGB1, HOATZ, HORMAD2, HOXA10, HPS6, HSD11B1L,
HSF2BP, HYAL1, HYAL4, ID2, IFT52, IKZF1, IL1RN, IL6R, ILKAP, INTS13, INTU, IQGAP2, IREB2, IRF2BP2, IRS2, ISG20, ITM2C, ITSN1, ITSN2, JARID2, KANSL1, KAT2B, KCNN4, KIT, KITLG,
KLF1, KLF11, KLF13, KLF3, KLF6, KLF8, KLHL29, KLRC2, KNL1, KPNA1, KPNA7, LACTBL1, LARP1, LARP1B, LBX1, LEPR, LHFPL5, LIMA1, LIN28A, LINC02912, LMO2, LONP1, LOXL3, LPAR5, LPXN,
LRIG1, LSM4, LY75, MACF1, MACIR, MAFB, MAGEE1, MAGEE2, MAP2K1, MAP2K3, MAPK10, MAPT, MARCHF8, MARK3, MAST2, MBD2, MCM4, MEAF6, MED1, MED13, MED20, MEF2C, MEX3B, MIDEAS, MN1,
MOG, MRS2, MSLN, MSN, MTDH, MTF2, MTHFR, MTMR3, MTMR8, MYBL2, MYH9, MYLK2, MYNN, MYO15A, MYO16, MYO9B, MYRF, NATD1, NCOA4, NDOR1, NEB, NEUROD2, NEXMIF, NFE2, NFKB1,
NKX2-3, NMBR, NOC3L, NOL4L, NOTCH3, NPAT, NPIPB6, NPRL3, NRBF2, NREP, NSF, NT5C2, NUAK2, NUDT3, NUDT4, NXNL2, OAZ2, OBP2B, OGA, OR10X1, OR10Z1, OR2J3, OR4C12, OR52J3, OSBPL7,
OTUD4, OXSR1, P3H4, P4HTM, PABPC4, PACS1, PAN3, PBDC1, PC, PCGF6, PCIF1, PDCD5, PDE7A, PDE7B, PFKFB1, PHF8, PIBF1, PIF1, PIK3CA, PIK3R1, PKIB, PLCB1, PLCL2, PLD1, PLEK,
PLEKHG4, PLEKHM1, PLIN4, PLS1, PLTP, PNPLA3, POLL, PPARG, PPARGC1B, PPCDC, PPP4R3A, PPP6R3, PRDM16, PREX1, PRIM1, PROX1, PSMA3, PSMB5, PTEN, PTK2, PTPN1, PTPN2, PTPRC, PTPRJ, PTPRU,
PTTG1IP, PURB, QARS, QKI, RAB10, RAB11B, RAB8A, RABEP2, RAD51B, RANBP10, RAPGEF3, RAPGEFL1, RAPSN, RARB, RASA2, RASEF, RBL1, RBM38, RBPMS, RCL1, RCOR3, RFC1, RFX7, RGL3, RHBDF2,
RHD, RIPOR2, RMND5A, RNF43, RNF8, RPA1, RPP21, RPS6KA1, RPS6KB2, RRM1, RTEL1, RUNX1, SAMD9, SBK1, SCARB1, SENP7, SERPINE1, SERTAD2, SESN3, SETBP1, SETD1A, SETD1B, SGK1, SH2B1, SIPA1L3,
SKIC2, SLC16A10, SLC23A2, SLC25A21-AS1, SLC25A26, SLC26A8, SLC29A1, SLC31A2, SLC38A5, SLC4A2, SLC5A2, SLC7A5, SLCO1B1, SMAD6, SMARCA4, SMIM19, SMOC1, SNX13, SNX15, SOWAHC, SOX4, SOX5, SOX6, SP1, SP7,
SPECC1, SPG11, SPI1, SPIDR, SPIN3, SPIN4, SPOP, SPRED2, SPTA1, SRL, SRP9, STAG2, STAT3, STIP1, STK11, STK17A, STK17B, STK38, STMP1, STN1, SUCLG2, SUFU, SWAP70, TAF5L, TAF6,
TAFA2, TAL1, TBC1D22B, TBC1D32, TBC1D4, TBK1, TBL1XR1, TBX21, TBX6, TEFM, TENT5C, TERT, TET2, TEX30, TEX9, TF, TFAP4, TFDP2, TFR2, TFRC, THADA, THRA, THRB, TIMD4, TK2,
TLE1, TLR6, TMC6, TMCC2, TMEM134, TMEM14C, TMEM161B, TMEM258, TMEM72, TMPRSS6, TNFRSF13B, TNRC6B, TNS3, TP53, TP53BP1, TRAF3IP3, TRIM33, TRIM37, TRIM58, TRMT61A, TRPC3, TRRAP, TSPAN32, TSR2, TTBK2,
TTC39A, TTLL8, TYMSOS, UBAP2, UBE2H, UBE2L3, UBQLN2, UBR5, UGT2A3, UGT2B17, UNC119B, URB2, USF2, USP1, USP34, VCF1, VEGFB, VSX1, WBP4, WDHD1, WDR97, WDTC1, WFIKKN1, WIPI2, WNT3,
XPO1, XPO7, XRN2, YPEL2, YTHDC1, ZBTB1, ZBTB16, ZBTB38, ZC3H12A, ZC4H2, ZFAT, ZFP36L2, ZFPM1, ZFYVE1, ZKSCAN5, ZMAT3, ZNF184, ZNF217, ZNF276, ZNF280D, ZNF281, ZNF292, ZNF366, ZNF521, ZNF638,
ZNF641, ZNF654, ZNF668, ZNF777, ZPR1, ZSCAN31, ZXDA

Gene set: Mean corpuscular volume 30040 raw
